# cyclin/CDK positive transcription elongation factor complex

Organism: Rattus norvegicus
Source: Gene Ontology annotations
Aspect: cellular component
Evidence codes: IBA biological aspect of ancestor; IEA electronic annotation; ISO sequence orthology; ISS sequence or structural similarity

A transcription elongation factor complex that facilitates the transition from abortive to productive elongation by phosphorylating the CTD domain of the large subunit of DNA-directed RNA polymerase II, holoenzyme. Contains a cyclin and a cyclin-dependent protein kinase catalytic subunit.

Genes annotated directly (8):
- Cdk9 (cyclin-dependent kinase 9): part of, ISS; ISO
- Cdk12 (cyclin-dependent kinase 12): part of, IBA
- Snw1 (SNW domain containing 1): part of, ISO
- Cdk13 (cyclin-dependent kinase 13): part of, IBA
- Ccnt2 (cyclin T2): part of, IBA; IEA; ISO
- Rb1 (RB transcriptional corepressor 1): colocalizes with, ISS; IEA | part of, ISO
- Ccnt1 (cyclin T1): part of, ISO
- Brd4 (bromodomain containing 4): part of, ISO

Identifier: GO:0008024
Parent terms: is a transcription elongation factor complex; is a nuclear cyclin-dependent protein kinase holoenzyme complex; is a carboxy-terminal domain protein kinase complex
Child terms with annotated genes: P-TEFb complex (2)
